# upper limb muscle weakness

Organism: Homo sapiens
Source: Harmonizome dataset HPO Gene-Disease Associations
Set type: phenotype
Association: gene-phenotype associations by mapping disease genes to disease phenotypes
Measurement: association by data aggregation

Weakness of the muscles of the arms. (Human Phenotype Ontology, HP_0003484)

Genes (9):
SH3TC2 GARS1 TCAP FGD4 YARS1 LMNA EGR2 MPZ BSCL2

Link: http://compbio.charite.de/hpoweb/showterm?id=HP:0003484
